Gene set: NPAS3 human tf ARCHS4 coexpression
Species: Homo sapiens
Database: Enrichr library ARCHS4 TFs Coexp
Set type: genes whose expression correlates most with the named gene across public RNA-seq samples
Resource: http://amp.pharm.mssm.edu/archs4

Genes (299):
ABAT, ABC7-42404400C24.1, ABI2, ADCYAP1R1, ADGRB3, ADGRG1, ADGRL3, ADGRV1, AFF2, AGAP1, AGPAT4, AKT3, ANK2, ANKS1B, APC, APP, ARHGAP21, ARK2C, ARNT2, ASTN1, ATP1B2, ATP9A, AUTS2, B3GAT1, BASP1,
BCAN, BCHE, BEX3, BOC, C14orf132, CACNG4, CACNG7, CACNG8, CADM1, CADM2, CADM3, CADM4, CAMTA1, CASK, CCDC88A, CDH2, CDH20, CDH4, CDK5R1, CDO1, CDON, CHL1, CLASP2, CLIP2, CLIP3,
CNN3, CNTFR, CNTN1, COL1A2, CORO2B, CRB2, CRISPLD1, CRMP1, CSPG5, CSRNP3, CTNNA2, CTNND2, DACH1, DCLK1, DCLK2, DDR1, DENND2A, DIPK1C, DNAH7, DNAI4, DPP10, DPP6, DPYSL2, DPYSL3, DPYSL5,
DRAXIN, DTNA, DYNC1LI2, DZIP1, EDNRB, EFNB3, ELAVL3, ELMOD1, EN2, ENC1, EPHB1, FABP7, FAM168A, FAM181B, FAM229B, FAT3, FEZ1, FGFBP3, FMN2, FNBP1L, FRMD4A, FRRS1L, FUT9, FZD3, GALNT17,
GAREM2, GDF10, GNAO1, GNG2, GPM6B, GPR173, GPRC5B, GRIA1, GRIA3, GRIK4, GRM3, GRM5, GUCY1A2, HCAR1, HES1, HEY1, HIPK2, HMGCS1, HSP90AA1, ID4, IFT81, IGFBP2, IL17RD, ILDR2, INSYN1,
IRX1, IRX5, ITGB8, ITSN1, JAKMIP2, JAM2, KAZN, KBTBD11, KCND3, KCNJ10, KCNN3, KIAA1549, KIAA1549L, KIDINS220, KIF1B, KIF21A, KIF3A, KIF5C, KLHDC8A, LIFR, LIPG, LRIG1, LRP4, LRRC49, LRRIQ1,
LRRN1, LRRN2, LUZP2, LYPD1, MAGED4, MAGED4B, MAGI1, MAGI2, MAP1B, MAP2, MAPK10, MAPT, MARCKS, MARCKSL1, MEGF10, MIR9-1HG, MN1, MPDZ, MPPED2, MYEF2, NCAM1, NCAN, NCKAP5, NDFIP1, NES,
NETO2, NKAIN3, NKAIN4, NLGN3, NOVA1, NR2F1, NRCAM, NREP, NRG3, NRXN2, NSG2, NTM, NTN1, NTRK2, NTRK3, NUDT3, OLIG2, PAK3, PARD3B, PBX1, PCDH10, PCDHGB6, PCDHGC3, PEG10, PFN2,
PGAP1, PHYHIPL, PMP2, PNMA1, PNMA2, PON2, POU3F2, POU3F3, POU3F4, PPP2CB, PPP2R2B, PRMT2, PTPRD, PTPRZ1, PXDNL, PYGO1, QKI, RAP2A, RCN2, RFX3, RFX4, RGMA, RND2, RP3-403A15.5, RSF1,
RUFY3, RUNX1T1, SALL3, SBK1, SCD5, SCHIP1, SCN1A, SCN3A, SCN3B, SCRG1, SCRN1, SDC3, SDK1, SEMA5B, SEPTIN11, SEPTIN3, SEPTIN7, SETBP1, SEZ6L, SHC3, SIPA1L2, SLAIN1, SLC1A3, SLC35F1, SLIT1,
SLITRK2, SLITRK5, SMOC1, SNCAIP, SOX1, SOX2, SOX6, SOX9, SPAG16, SPAG9, SPARCL1, SPON1, SRGAP1, SRGAP2B, SRGAP3, ST8SIA1, STMN1, STOX2, SYT11, TCEAL3, TCEAL5, TCF4, TCTN2, TENM3, TMEFF1,
TMEM108, TMEM178B, TMEM67, TMOD2, TNIK, TOX3, TRIB2, TRIL, TRIM2, TRIM67, TRIM9, TTC3, TTLL7, TTYH1, TUBA1A, TUBB2B, VANGL2, VIM, WDR17, WSCD1, ZBTB20, ZIC1, ZNF462, ZNF532
